# Platelet Count

Organism: Homo sapiens
Source: Enrichr library PhenGenI Association 2021
Set type: genes mapped to variants associated with a trait
Resource: https://www.ncbi.nlm.nih.gov/gap/phegeni

Genes (276):
ABCC4, ACAD10, ACSL3, ACTN1, ADCY8, AHR, AJAP1, AK3, AKAP10, ANKDD1A, ANO2, ANP32B, ARHGEF3, ARL2BPP8, ARVCF, ASAP1-IT1, ATP1A1, ATP1B2, BAD, BAK1, BAZ2A, BCAS3, BCL6, BET1L, BPIFB4,
BRD3, BRMS1L, BUD13, CABLES1, CAPN9, CARMIL1, CASC6, CATSPERB, CBL, CCDC71L, CCT7P2, CD109, CD36, CD9, CDH13, CDKN2A, CENPC, CFAP251, CHP2, CHRM3, CLEC14A, CNNM1, CNTN4, COILP1, COL24A1,
COPZ1, CST7, DIRC3, DLEU1, DLG2, DLK1, DNM3, DPYD, DYNC1I1, ECM1P1, EEF1A1P27, EEPD1, EHD3, EIF1AXP1, EIF3LP1, EXOC3L2, EXOC3L4, EYS, F2R, F2RL1, FAM114A2, FAM171A2, FAM231A, FBXO33, FEN1,
FENDRR, FGF12, FLJ31662, FRMD5, GAPDHP60, GCKR, GCSAML, GNA14, GP1BA, GPC6, GPC6-AS2, GRIA1, GRIP1, GSTM5P1, GYG1P2, HIPK2, HLA-B, HLA-DOA, HMHB1, HNRNPA1P41, HNRNPCP4, HYAL6P, IGLC7, IL6RP1, ILF2P2,
IRF1, ITGB8, ITPK1, JMJD1C, KCNQ1, KCNQ4, KIAA0232, KRT8P1, LINC00368, LINC00523, LINC00603, LINC00639, LINC00701, LINC00923, LOC100506532, LOC101927661, LOC101927668, LOC101928249, LOC101928355, LOC101928408, LOC101928984, LOC101929717, LOC102723430, LOC102723516, LOC286370,
LOC93463, LPP-AS2, LRFN5, LRRC4B, LSM1P1, MAB21L3, MAK, MARK4, MEF2C, MFAP1, MFN2, MIA2, MIR101-2, MIR122, MIR1302-1, MIR302E, MIR30C1, MIR3142, MIR3662, MIR4262, MIR4290, MIR4309, MIR4417, MIR4708, MIR5702,
MIR5705, MIR6072, MIR873, MRAS, MYB, MYOF, NAALADL2, NEDD4L, NELL1, NMTRL-TAA2-1, NPAS3, NUDT12, NXPH1, NYAP2, OGFOD2, OSBPL6, PABPC4L, PAPPA2, PARD3B, PARP1P1, PCAT14, PCDH10, PDCL3P3, PDHA2, PDIA3,
PDIA5, PDK1P1, PGAM1P13, PITPNM2, PLCB4, PLEC, PLEKHO2, POLD2P1, PPARGC1A, PPP4R3A, PRELID3B, PRKN, PSMA7P1, PSMD13, PTBP1P, PTCH1, PTGER4, PTMAP5, PTPN11, PTPRG, PTTG1, RAB9BP1, RAD17P1, RAD23BP2, RAD51B,
RALYL, RBFOX1, RBMXL2, RCL1, RCOR1, RIPPLY3P1, RNA5SP236, RNA5SP275, RNU6-34P, RPH3A, RPL15P15, RPL31P17, RPL31P31, RPL31P42, RPL32P14, RPL36AP21, RPL5P19, RPL7P46, RPL9P19, RPL9P6, RPS23P3, RPS26P24, RPS26P51, RPS6KA2, RPSAP23,
RPSAP49, RSPH14, SATB1, SEC63P2, SEMA3A, SGCZ, SH2B3, SLC12A7, SLC6A1, SLFN14, SLMO2-ATP5E, SORBS1, SOX5, SP140, SP140L, SPATA31C2, SPATA8, SPTLC2, SRIP1, ST13P1, ST8SIA5, SV2B, SYNDIG1, TAOK1, THADA,
THPO, TIMP4, TMCC2, TMEM114, TMEM121B, TOM1L1, TPM1, TPM4, TRAPPC6B, TRG-CCC3-1, TRIM58, TRL-AAG7-1, TRPV4, TRV-AAC1-3, TRY-GTA12-1, TSG101, UBE2WP1, UNQ6494, VWF, WARS1, WASL, WDR76, YIPF5, YWHAE, ZDHHC8BP,
ZFPM2
